Ledderhose disease
Homo sapiens, Enrichr library Rare Diseases AutoRIF Gene Lists

Set type: genes associated with a disease
Resource: https://amp.pharm.mssm.edu/geneshot/

Genes (25):
- APC (APC regulator of Wnt signaling pathway)
- BAD (BCL2 associated agonist of cell death)
- BOC (BOC cell adhesion associated, oncogene regulated)
- BRAF (B-Raf proto-oncogene, serine/threonine kinase)
- CAD (carbamoyl-phosphate synthetase 2, aspartate transcarbamylase, and dihydroorotase)
- COIL (coilin)
- CTNNB1 (catenin beta 1)
- DPT (dermatopontin)
- FAS (Fas cell surface death receptor)
- GAST (gastrin)
- GCG (glucagon)
- GSS (glutathione synthetase)
- ITCH (itchy E3 ubiquitin protein ligase)
- KIN (Kin17 DNA and RNA binding protein)
- KLHL27 (kelch like family member 27)
- LAT (linker for activation of T cells)
- LMNA (lamin A/C)
- PALM (paralemmin)
- PDGFB (platelet derived growth factor subunit B)
- PDGFRB (platelet derived growth factor receptor beta)
- PIP (prolactin induced protein)
- RHO (rhodopsin)
- TNF (tumor necrosis factor)
- TNFAIP8 (TNF alpha induced protein 8)
- WWP2 (WW domain containing E3 ubiquitin protein ligase 2)
